# histoblast nest

Organism: Drosophila melanogaster
Source: FlyBase phenotype annotations (phenotypic class, or the anatomical structure affected)

One of several groups of histoblasts in the epidermis of the larval abdomen that gives rise to part of the adult external abdomen during metamorphosis.

Genes whose perturbation gives this phenotype (6):
- DENR (Density regulated protein): DENR<KO> PMID:25043021
- EcR (Ecdysone receptor): EcR<W53st> PMID:9413987
- Mad (Mothers against dpp): Mad<1> (somatic clone) PMID:20226662
- shg (shotgun): shg<Ubi-p63E.sgGFP> (somatic clone) PMID:20226662
- tkv (thickveins): tkv<4> (somatic clone) PMID:20226662
- Ubx (Ultrabithorax): Ubx<bxd-100> (anterior, dorsal) PMID:1677904; Ubx<bxd-266> (ventral) PMID:1677904

Further genes annotated to more specific terms (5):
- Cdk1 (Cyclin-dependent kinase 1)
- Egfr (Epidermal growth factor receptor)
- lmgA (lemming A)
- Myb (Myb oncogene-like)
- esg (escargot)

Identifier: FBbt:00001790
Parent terms: is a larval imaginal tissue; is a dorsal ectoderm derivative; part of larval abdominal segment; part of embryonic/larval epidermis
Child terms with annotated genes: histoblast (7); dorsal histoblast nest abdominal (1); ventral histoblast nest abdominal (1); spiracular histoblast nest abdominal (1)
